Organism: Arabidopsis thaliana
Source: Gene Ontology annotations
Aspect: biological process
Evidence codes: IBA biological aspect of ancestor; IDA direct assay; IEA electronic annotation; ISS sequence or structural similarity

Genes annotated directly (4):
- MAC3B (MOS4-associated complex 3B): involved in, ISS
- RGLG2 (RING domain ligase2): involved in, IEA
- MAC3A (MOS4-associated complex 3A): involved in, ISS
- RGLG1 (RING domain ligase1): involved in, IDA PMID:17586653; IEA

Genes annotated directly: involved in, IBA (6):
- UBC35 (ubiquitin-conjugating enzyme 35)
- MMZ1 (MMS ZWEI homologue 1)
- MMZ3 (MMS ZWEI homologue 3)
- UBC36 (ubiquitin-conjugating enzyme 36)
- UEV1D-4 (ubiquitin E2 )
- MMZ2 (MMS ZWEI homologue 2)

GO term: protein K63-linked ubiquitination
A protein ubiquitination process in which a polymer of ubiquitin, formed by linkages between lysine residues at position 63 of the ubiquitin monomers, is added to a protein. K63-linked ubiquitination does not target the substrate protein for degradation, but is involved in several pathways, notably as a signal to promote error-free DNA postreplication repair.
Identifier: GO:0070534
Synonyms: protein K63-linked polyubiquitination
Parent terms: is a protein polyubiquitination
